Organism: Rattus norvegicus
Source: Rat Genome Database disease ontology annotations
Evidence codes: ISO sequence orthology

Genes annotated directly (1):
- Nol3 (nucleolar protein 3): ISO from ClinVar PMID:25741868

Further genes annotated to more specific terms (1):
- Scn8a (sodium voltage-gated channel alpha subunit 8)

Disease: Familial Myoclonus
This inherited disease involves involuntary shock-like contractions, irregular in rhythm and amplitude, followed by relaxation, of a muscle or a group of muscles. This condition may be a feature of some central nervous system diseases.
Identifier: DOID:9009336
Synonyms: MYOCLONUS, FAMILIAL
Parent terms: is a Myoclonus
Child terms with annotated genes: Familial Myoclonus 2 (1); Familial Myoclonus 1 (1)
